Gene list: ectoderm development (GO:0007398)
Species: Danio rerio
Database: FishEnrichr library GO Biological Process GeneRIF
Set type: genes linked to the term through PubMed papers that mention both

Genes (11):
- wnt4 (wingless-type MMTV integration site family, member 4)
- tdgf1 (teratocarcinoma-derived growth factor 1)
- foxi1 (forkhead box i1)
- wls (Wnt ligand secretion mediator)
- frzb (frizzled related protein)
- and1 (actinodin1)
- akt1 (AKT serine/threonine kinase 1)
- 192346
- gpc4 (glypican 4)
- wnt5b (wingless-type MMTV integration site family, member 5b)
- wnt9a (wingless-type MMTV integration site family, member 9A)
